Organism: Mus musculus
Source: PathWhiz, Enrichment Map gene sets
Note: members projected from human orthologs

Genes (25):
Adra1a Atp1a1 Atp1a2 Atp1a3 Atp1b1 Atp1b2 Atp1b3 Cacna1a Cacna2d2 Cacnb1 Chrna4 Chrnb2 Drd1 Grin1 Grin2a Htr1a Kcnd2 Oprm1 Pcsk2 Pomc Scn10a Scn1b Slc6a2 Slc6a3 Slc6a4

Pathway: Dihydromorphine Action Pathway
Identifier: PW000666
